Organism: Macaca mulatta
Source: Gene Ontology annotations
Aspect: molecular function
Evidence codes: IBA biological aspect of ancestor; IEA electronic annotation

Genes annotated directly (2):
- GLDN (gliomedin): enables, IEA
- IZUMO1 (izumo sperm-oocyte fusion 1): enables, IBA

GO term: protein binding involved in heterotypic cell-cell adhesion
Binding to a protein or protein complex contributing to the adhesion of two different types of cells.
Identifier: GO:0086080
Parent terms: is a cell-cell adhesion mediator activity
